Organism: Bos taurus
Source: Gene Ontology annotations
Aspect: biological process
Evidence codes: IEA electronic annotation

Genes annotated directly (2):
- NOTCH1 (notch receptor 1): involved in, IEA
- BMPR2 (bone morphogenetic protein receptor type 2): involved in, IEA

GO term: negative regulation of cell proliferation involved in heart morphogenesis
Any process that stops, prevents, or reduces the frequency, rate or extent of cell proliferation involved in heart morphogenesis.
Identifier: GO:2000137
Parent terms: is a negative regulation of cell population proliferation; is a regulation of cell proliferation involved in heart morphogenesis
Regulates: negatively regulates cell proliferation involved in heart morphogenesis
